# Cancer stem cell, Undefined, Infantile Hemangiomas

Organism: Homo sapiens
Source: CellMarker 2.0
Tissue: Undefined
Condition: Infantile Hemangiomas

Marker genes (5):
- MYC (MYC proto-oncogene, bHLH transcription factor): reported as c-Myc; experiment (PMID 24401806)
- POU5F1 (POU class 5 homeobox 1): reported as OCT4; experiment (PMID 24401806)
- SOX2 (SRY-box transcription factor 2): experiment (PMID 24401806)
- EZH2 (enhancer of zeste 2 polycomb repressive complex 2 subunit): experiment (PMID 24401806)
- NANOG (Nanog homeobox): experiment (PMID 24401806)

Papers: Infantile hemangiomas exhibit neural crest and pericyte markers. Annals of plastic surgery 2014 (PMID 24401806)
